Phenotype: abnormal ureter smooth muscle morphology
Species: Mus musculus
Database: Mouse Genome Informatics, Mammalian Phenotype annotations of single-gene genotypes
Description: any structural anomaly of the smooth muscle tissue surrounding the epithelium of the ureter
Identifier: MP:0011426
Synonyms: abnormal ureteral smooth muscle morphology
Parent terms: is a abnormal ureter morphology
Child terms with annotated genes: abnormal kidney pelvis smooth muscle morphology (1)

Genes whose perturbation gives this phenotype (7):
- Tshz3 (teashirt zinc finger family member 3): Tshz3<tm1Lafa>/Tshz3<tm1Lafa> PMID:18776146
- Pdgfra (platelet derived growth factor receptor, alpha polypeptide): Pdgfra<tm12.1Sor>/Pdgfra<+> PMID:19217431; Pdgfra<tm13.1Sor>/Pdgfra<+> PMID:19217431
- Dlg1 (discs large MAGUK scaffold protein 1): Dlg1<tm1Jhm>/Dlg1<tm1Jhm> PMID:17172448
- Clmp (CXADR-like membrane protein): Clmp<tm1Fgr>/Clmp<tm1Fgr> PMID:29361518; Clmp<tm1.1Fgr>/Clmp<tm1.1Fgr> PMID:29361518
- Lifr (LIF receptor alpha): Lifr<tm1Imx>/Lifr<tm1Imx> PMID:28334964
- Bmp4 (bone morphogenetic protein 4): Bmp4<tm2Blh>/Bmp4<+> PMID:12631064
- Scarb2 (scavenger receptor class B, member 2): Scarb2<tm1Psa>/Scarb2<tm1Psa> PMID:12620969

Further genes annotated to more specific terms (1):
Mocos
